Organism: Homo sapiens
Source: Harmonizome dataset Reactome Pathways 2024
Set type: pathway
Association: protein-pathway associations from curated pathways
Measurement: association by literature curation

Genes (12):
CA4 CA1 CA12 CA6 CA5A CA2 CA7 CA5B CA3 CA13 CA14 CA9

Gene list: Reversible hydration of carbon dioxide
Link: https://reactome.org/PathwayBrowser/#/R-HSA-1475029
